# L-tyrosine biosynthetic process

Organism: Homo sapiens
Source: Gene Ontology annotations
Aspect: biological process
Evidence codes: IBA biological aspect of ancestor; IEA electronic annotation

The chemical reactions and pathways resulting in the formation of tyrosine, an aromatic amino acid, 2-amino-3-(4-hydroxyphenyl)propanoic acid.

Genes annotated directly (2):
- PAH (phenylalanine hydroxylase): involved in, IBA
- PCBD1 (pterin-4 alpha-carbinolamine dehydratase 1): involved in, IEA

Identifier: GO:0006571
Synonyms: tyrosine anabolism; tyrosine biosynthesis; tyrosine formation; tyrosine synthesis
Parent terms: is a aromatic amino acid biosynthetic process; is a erythrose 4-phosphate/phosphoenolpyruvate family amino acid biosynthetic process
